PHENYLACETOHYDROXAMIC ACID
Homo sapiens, Probes & Drugs

Targets (6):
- ALOX5 (arachidonate 5-lipoxygenase): cellular pActivity 6.8
- HDAC6 (histone deacetylase 6): biochemical pActivity 5.96
- HDAC8 (histone deacetylase 8): biochemical pActivity 4.93
- KMT2A (lysine methyltransferase 2A): biochemical pActivity 4.55
- LASB: biochemical pActivity 4.87
- MEN1 (menin 1): biochemical pActivity 4.55
